Factor: PHOX2B (paired like homeobox 2B) (part 1 of 3)
Species: Homo sapiens
Database: GTRD 20.06
Method: at least one ChIP-seq meta-cluster of the factor in the promoter, -1000 to +100 bp from the transcription start site

Bound genes (6671):
ENSG00000273217, DPP6, MRPS25, WWP2, ENSG00000234099, EPHX1, PPARGC1A, DCTN3, NEDD1, KLHL7, LINC02899, SOX15, TTC4P1, OPRM1, RTCB, ENSG00000256148, ENSG00000276150, OR4C46, MIR7158, ENSG00000230418, RPS18P7, KIF21A, CWF19L1, AC006974.1, RGS5,
SUOX, C8A, LOC124904795, MRS2, P2RY1, M6PR, SLC25A26, SNORD28B, LAMTOR2, HNRNPUL1, FBXL17, ENSG00000255790, AL450003.1, HEXIM2, LINC00971, ENSG00000256630, PAQR9-AS1, KRT81, FAM114A1, DRGX, CLEC17A, NRSN1, NLGN1-AS1, AC079248.1, ZBED3-AS1,
RIMS1, ARB2A, MCC, HNRNPH1, ANAPC5, PPFIA2, PARP6, CEBPZOS, SEZ6L, ENSG00000233460, MIPEP, LOC124902995, AGR3, ENSG00000232554, LINC01322, NANOGP6, KRABD5, SIAH3, EPDR1, GOLGA4, BTBD8, RAD51B, ZNF587, OARD1, INPP4B,
ENSG00000239528, ADGRF1, PIK3R1, RNF111, NT5C3A, LOC112267969, ZNF548, SLF1, CEP350, SPATS2L, NUP107, MED17, ALDH1A2, RPL6, ENSG00000279333, ENSG00000145075, WDFY4, UCHL3, CTTNBP2, DLX6, ARL6, PSMD14-DT, ZFAND2AP2, RNY3P2, MEF2D,
COX6A1, FEN1, AP1G1, ALG1L9P, METAP1, PTPN12, KCTD3, AC008269.2, ENSG00000176933, TAF5, JHY, SOX2-OT, ENSG00000240132, KLF9, ENSG00000280319, ENSG00000271749, AC011451.1, ACTR1A, LOC102546299, LINC00907, AL138916.2, PIK3C3, SOSTDC1, SEC24D, TMX2,
CTR9, ENSG00000228825, STK4, CERS3, PLGRKT, MAST2, ENSG00000183674, LINC01116, ENSG00000255439, AP5M1, IFT81, SOCS5P5, RPS24, ENSG00000176222, SNORD114-31, STMN2, PRR4, VCAN-AS1, RNU6-1244P, HSPB1, SNORD118, ERGIC1, MAD2L1, AC069542.2, SLC1A7,
NFKB1, ZNF780B, LINC00710, ADGRL2, MIR4304, ARNT2-DT, PCDH12, AC016252.1, C10orf143, ENSG00000279219, NIFK-AS1, YTHDC2, LINC00466, METTL25, LOC100420424, AL138916.1, MTND6P18, AC109462.3, AL157387.1, ENSG00000278217, TRBV6-5, ENSG00000256073, PHOX2B-AS1, RNA5SP255, ZNF826P,
MIR8053, AP003174.1, NANOS1, C14orf39, RSU1, GBP4, AC009163.7, ITCH, SLC39A8, ENSG00000234548, ENSG00000220745, SNORD114-27, PKHD1-AS1, SPARCL1, FHAD1, HNRNPA1, RPGRIP1, NEXN, TMEM41B, KDM1A, CAMKMT, FAM120AOS, DIRAS2, RPL13AP17, DZIP3,
EEF1A1P8, SERAC1, DUSP16, AP003680.1, ENSG00000244167, DPF3, TMEM167B, SLC11A2, GNPNAT1, ENSG00000283176, PAN3, LOC105375972, LOC105376654, ENSG00000243022, ULK2, RAB33B-AS1, RRM2B, AC020897.1, PTP4A2, MTCYBP23, MTND5P16, DEGS1, LOC105377329, PKIB, ZNF148,
SLC6A5, ENSG00000280092, AC100871.2, NMRAL1, DTD2, HOMER2, ENSG00000256837, BRD7, RPS10P21, ENSG00000233133, PEF1, CPA5, ENSG00000223951, MIR3122, KCNMB4, EHMT1, RNU6-223P, THAP12, EXOSC7, ENSG00000249981, ERC2, EFCAB7, LINC01623, NME7, IFNA4,
RPL18P10, SLC39A7, ATP11B, IGHV3-66, EWSR1P2, GSKIP, NEMP1, CCDC3, ENSG00000237525, DAD1, DPPA3P3, PLS1, HBP1, HGS, ENSG00000271349, MTND4LP31, ENSG00000281167, TBC1D20, LOC124901505, WIPF2, SLC8A1, MIR5689HG, CFAP44, GPR35, ENSG00000278773,
TMEM72, HMOX2, AC092436.3, MR1, ZFAND6, PUS7L, MRPL22, RPUSD2, RNU6-1141P, SULT1C4, DLC1, HARS2, AC015967.1, ENSG00000257998, DSCR8, AL109811.4, SLC1A3, RPS3P6, AC007878.1, LINC03122, NOP58, ENSG00000271269, CELF1, BRAT1, GOT2P3,
MIR3130-2, ELOBP4, ENSG00000277795, LOC100128093, ZNF573, CDCA7L, CACNA2D1-AS1, RN7SL757P, IGHVIII-5-1, PCGF1, TARS2P1, DDX6, ENSG00000256164, SPAG16, ENSG00000280217, NR1D2, ENSG00000166848, AHNAK, LINC01619, MIR4449, ZFAT, ENSG00000258500, ZNF766, ECT2, ZNF713,
ITGB1, KRR1, TTC7A, GADD45GIP1, BSG, TLX3, TMEM232, MIR1206, OLA1, SLC38A1, RNU6-209P, TCEANC2, EGFR, ENSG00000244281, MEIG1, EMX2, AC034229.1, LINC01986, DNAAF11, OR4G3P, OXR1, ZNF438, ENSG00000254569, SNORD109A, VPS33B-DT,
PSMB4, PNPT1, RN7SL587P, AL512306.3, ENSG00000261711, RN7SL831P, RNU6-361P, AKR1C3, LOC107986448, TTLL12, CDK5RAP1, KRTAP1-3, LOC101930276, TTC8, ENSG00000254512, ENSG00000229246, CEBPG, STARD13, ENSG00000119812, COPS4, DANCR, AC100801.1, CSF3R, EHBP1, KPNA2,
PHC3, ZNF385D, TAX1BP1, AL049569.1, ENSG00000275038, ZNF565, DCTN5, TRAPPC2LP1, TMIGD3, FAN1, MTND2P2, AC104564.5, AASDH, BICRAL, SLC39A10, ENSG00000213430, AC100863.1, LOXL1, RPL23AP11, MIR4275, CYCSP55, ENSG00000229052, RHOF, DYNC2LI1, AGFG1,
AC133634.1, GLRX2, LINC00473, STXBP5, CACNA1D, PRRC2A, NDUFB4, EZH1, VEPH1, AL731575.1, MTARC1, BRIP1, RNU6-1020P, ENSG00000250472, ENSG00000255104, KBTBD6, AC103993.1, MAP3K15, EMG1, FASTKD1, MIR591, ENSG00000188985, DSCR10, PDE4A, MIR1245B,
ZNF410, CLPX, SPICE1, MTATP6P29, ATP6V1G2-DDX39B, USP28, HIPK1-AS1, AC009117.2, C7, GARNL3, KRT8P5, AC115619.1, TIMM10, RNU7-125P, ANK3, AC129492.2, ENSG00000241098, ENSG00000228261, ENSG00000228639, AC131254.2, HMGA1, ENSG00000268015, RPL37P6, KANSL2, ENSG00000233551,
ALOXE3, APBA2, AC008885.2, SNTG2, RNU2-72P, KGD4, PHACTR4, PTCH1, CHFR, LINGO2, ALB, STX8, RPS6, LOC124901194, RPLP0P12, AL451081.1, EPB41, FAM81B, NPIPB4, KLHL24, MBLAC2, BPTF, CDKL3, EML5, LINC01886,
ENSG00000283549, RPL18P8, AC068759.1, PHF21B, OR5AL2P, LOC124900883, ACACA, PRKAR1A, CHSY3, TDP2, SESN1, TYW1B, AP000350.7, FAM13C, RPS6KA2-IT1, ENSG00000243300, CCDC77, NIPSNAP3A, STAU2-AS1, DHRS12, FBXO42, RNU5F-3P, DICER1, CRABP2, TMEM26,
ENSG00000277752, LNC-LBCS, CNTN1, ENSG00000247993, PROZ, FAM110B, HORMAD2, OR2A25, ENSG00000266501, RNU6-95P, AMPD2, CTNND2, FLCN, PDE4B, ACO2P1, RAD52, LOC100996437, EDNRB, AC024909.1, DLG4, ENSG00000261190, RTRAF, VPS13B, ZNF551, CDHR1,
STRADA, CCDC50, ERICH1, AP3B1, SNRNP35, ENSG00000216285, AP000893.2, AL049838.1, FZD2, FDPS, FANCI, KDM6A, BLTP1, ENSG00000205018, MIR16-1, CEP170, SPATA4, MIR4776-1, F11R, CTNNA2, LINC00871, NUB1, MORF4L1, METTL2A, ANGPTL5,
CCDC15, RN7SL329P, ENSG00000224157, TMC3, AC105094.1, SYCE2, COP1, ENSG00000234814, ENSG00000258743, RN7SKP171, ENSG00000272407, ENSG00000278908, MTND4P28, TLE4, DNM3, PSMG4, SLC4A8-AS1, HBS1L, ATP8B4, STMN4, ENSG00000235105, RNU4-13P, EML1, LINC01259, ADPRS,
PPP2R1B, RDX, LOC124900291, TBX20, C7orf57, ENSG00000259301, ABCA5, ZNF227, VIP, GBE1, TBC1D1, ENSG00000279118, TNS1, FLG-AS1, LMO1, CTAGE14P, RPSAP70, LGALS3BP, MIR580, CD83P1, ENSG00000253590, TRBV30, MGAT5B, PM20D1, C19orf48P,
MRPL15, SPATS1, RPL17P23, CENPC, PCYOX1L, RNU6-1135P, AC024084.1, AFG2B, AC000041.2, MACF1, POT1, RPL7AP66, ENSG00000249773, ARHGAP18, TRMT11, NF1, HSD17B4, FAM76A, ARID2, ENSG00000226747, AC103858.2, AL513314.1, TMEM108, ZMAT2, ALG10B,
ENSG00000279632, RHBG, TMEM87A, SIX2, LINC02823, NXPE1, INTS6L, AC010547.2, BCL2, ENSG00000242140, HAS2, CPM, AL353771.1, ENSG00000174840, NAV1, M1AP, AC087623.3, H3-3B, ENSG00000282975, IQCF3, RABEP2, ENSG00000214369, AC087855.2, PTENP1-AS, RPL7,
MIR3692, TMEM230, AL392083.1, MAML3, TPX2, RNU6-953P, TBX2, B4GALT4, B3GALT2, TNRC6B, RNF185, MTND5P12, COPB2-DT, INTS9, PCGEM1, GPHN, CDC42SE2, STXBP4, RPL19P11, CLK2, LINC01999, ENSG00000250496, PRR5, LOC105371597, HNRNPH2,
STUM, UMLILO, AC111152.2, ENSG00000259591, WDR86-AS1, ENSG00000233099, SYNJ1, MIGA2, OSCP1, HPS4, CSRNP3, IL23R, LOC124904403, LOC644456, LOC124900535, ENSG00000251513, ENSG00000248347, RNU6-1184P, TMEM94, ARFGAP2, CDK15, VCF1, ZFAND1, PCDH15, SZRD1,
ENSG00000236327, MIR1294, SGCE, AC080188.1, ITPR2, CYTH2, AC051619.4, PPEF2, LOC102724637, RRP36, ADGRG7, LINC02751, CCSER1, LOC100421347, KRT42P, PIPOX, PDZD2, H4C5, DIAPH1-AS1, ENSG00000211676, RPL34P20, ENSG00000250562, FAM133A, SEL1L3, BCLAF1,
LINC00687, SLC43A1, VPS41, FILIP1L, BLVRB, ENSG00000250760, COG3, ENSG00000264315, APOOL, AC010280.1, RNA5SP489, MBNL1, SNORD113-7, KRTAP3-3, SETBP1, LINC02623, EEF1B2P5, UFSP2, ENSG00000259963, AC078850.2, SNORC, THUMPD2, ZNF529-AS1, TRIM36, PHF14,
OR2W1-AS1, SEC23A, TDRD15, ENSG00000268080, RSPRY1, ENSG00000228027, CDH19, LARP1B, BICRA-AS2, ENSG00000258325, DPYD-AS1, CBLIF, POLR2M, SMPD3, LINC02476, GIMAP2, KRIT1, ITLN2, ESD, MECOM, LRRIQ1, MOAP1, ENSG00000254789, MRPS10P1, PCDHB4,
GPATCH2, RNU6-494P, PBX1-AS1, WEE2-AS1, SPATA13, MIX23, USP39, LOC101927377, IPO11, PPIG, CAD, EOMES, MITD1, HECTD3, ENSG00000256646, CD36, LINC00589, NFE2L2, RFPL4AL1, MIR2053, ENSG00000267282, LINC01376, TMX3, CMKLR2, GPBP1L1,
ENSG00000279584, AC093388.1, KANSL1-AS1, RSBN1L, RPL23AP94, PLXND1, ENSG00000213514, SLC12A6, RPL13AP21, MAP3K21, AC092354.1, ATP5MC2, AC012321.1, NAMPTP1, RALGAPA2, PRP4K, ZNF475, ENSG00000262271, RBBP4, RNU1-21P, POLD3, METTL6, SULT6B1, RBM38, MYDGF,
SPPL2A, LOC102723305, CPB2-AS1, RAB9B, RPS23P3, TYW3, STIM2-AS1, CDNF, SEPTIN9, HNRNPH3, AC021713.1, UBR1, ENSG00000280016, ERMAP, RPL13AP11, HESX1, LOC124902477, AC109464.2, AC004054.1, TMEM43, AL157392.3, ATP6V0A1, ENSG00000258790, ODF2L, ACSL1,
ENSG00000267678, PRKRA, CHRNA7, LOC124900298, RNU7-124P, ENSG00000256904, TSHB, AL022396.1, COQ3, LOC124900199, RXRB, GRHL3, HIPK1, PPHLN1, POLR3B, EFCAB11, RN7SL320P, LOC121725015, ENSG00000197912, AC068205.2, G3BP1P1, ENSG00000235469, SFRP4, ENSG00000259897, PDIA4,
CRTC3, CPSF7, ENSG00000218890, FBXL13, RNU6-896P, LOC124900345, ARHGEF10L, RNU6-718P, NAF1, CLTA, SPRED2, ZAR1, CNEP1R1P1, ATP7B, STON1-GTF2A1L, CNTFR-AS1, ANKDD1B, ZAR1L, RNU6-226P, TBC1D9, POLR1H, MTCYBP3, TLN2, ULK4, RNU4-40P,
ENSG00000224968, LINC02840, AC125603.1, DHX33, ANAPC1, LINC01708, SPC25, MTCO1P38, RBIS, HNRNPDP2, TPK1, ENSG00000271498, LINC01381, SLC35E3, SYBU, KCTD1, AGMO, SMYD4, ENSG00000250213, ALG13, ENSG00000280321, PSTPIP1, KCNT2, CREBZF, ENSG00000236792,
TASP1, RN7SL246P, PDZRN4, AL353651.2, FBXO21, PHB1, ZDHHC17, ZNF281, RPL32P29, ICA1, PFKFB2, TLR7, ENSG00000281369, ENSG00000175170, TMEM260, CDC37, KCNJ12, ENSG00000232492, AC021237.1, ENSG00000212127, DNAAF3, ERAP2, SMCHD1, ENSG00000232229, DDX60,
AC096736.1, RN7SL520P, AL591030.1, TRPM7, WEE2P1, AL161908.2, GUF1, ENSG00000227028, ATAD5, HMGB1P30, NIPAL1, TNFRSF21, NDRG3, LMAN1L, SMUG1, MIR325HG, LINC00856, ENSG00000249357, C10orf113, RNA5SP394, AARS2, WASHC5-AS1, RN7SKP101, PIP4K2B, LINC00269,
ENSG00000252473, PTGES3L, ARHGAP24, PIGA, PRORP, ANKEF1, BBS4, HDAC4, ENSG00000259288, MIR1915HG, AC083801.2, HIVEP3, SEC14L1, MARS2, LOC102723324, C22orf39, LINC00705, DPPA3P10, RNLS, AC016251.1, SLC7A11, ENSG00000256663, NLN, RN7SL341P, FZR1,
ZNF337, SFI1, ATG16L1, C10orf90, AC004803.1, HEXIM1, ARC, INTS7, CCDC178, FRS2, ACTR3B, COMMD8, RPL9P14, ENSG00000172974, ENSG00000240052, AC019197.1, ATAD3B, H2BC5, AC090948.2, ZFP69B, LOC100420008, ENSG00000225183, NAP1L3, UBOX5, ZNF532,
LOC100419356, CSNK1G1, AC103876.1, FA2H, SLC30A10, SMYD3-AS1, Z97198.1, ENSG00000283189, EIF2S3B, RN7SL854P, AL353622.2, CYP1B1-AS1, NKX3-2, LOC101927690, RNU6-75P, STK38L, SREK1, SVIL, OR8J3, JAK1, GPR158, RPL17, UBE2F-SCLY, MNAT1, SNX6,
TRIM59, SMARCC2, NAP1L1, PACRGL, VPS26C, YAP1P3, AL139407.1, H4C12, ENSG00000248456, RERGL, WDR86, YKT6, ENSG00000282988, LOC105375875, IFNA16, ENSG00000230030, NAE1, RBM27, ELK4, ENSG00000227813, TAOK3, CFAP36, RAB31, ENSG00000227755, ENSG00000281344,
FO393415.3, ZNF395, BCAP29, PDCD6, RN7SL242P, LINC01224, TNKS, ST3GAL3-AS1, FRG1HP, SNORA79B, CSTF2T, RNU6-198P, TSSC2, MYO3A, CA8, NR2F2, CETN3-AS1, FGD4, TRBV25-1, NQO1-AS1, OR6S1, AC092675.1, AGBL5, VKORC1, AC068205.1,
EIF3KP3, MAGT1, ARSG, ENSG00000250984, MSRA, HACE1, LINC02875, SMCR2, LOC100420802, LMAN2L, ENSG00000261439, HIVEP1, ABHD5, ATXN10, ENSG00000226745, NVL, ELOB, GLIPR1L1, SKIC2, AL157884.2, ENSG00000227240, BIRC3, PJA1, SALL1, GRIK2,
TIAM1, POMP, ZNF100, GADD45A, DMD, ENSG00000223824, IFRD1, RPS17P6, HIP1, CDK13, AC096734.1, KRABD1-AS1, ZFYVE16, LOC101928952, ENSG00000236993, FZD5, CASP9, NELL1, TSHZ2, RNY3P11, DHX16, ZNF641, LINC01128, PCM1, AC078880.2,
CNPY3, KIAA0753, TMEM65, PABPC1, VTCN1, RNU6-284P, TRIML1, LMNTD1, GFRA2, ABCB5, ATP13A3, COPZ1, CASP1, MSANTD2-AS1, COX7B, ZBTB35, TXNIP, ENSG00000280453, U91328.3, TMEM123, LRCH3, FNDC3B, OTX1, C8orf44, SLC25A35,
TAS2R2, LINC02068, AJ009632.1, MSTN, ESRRB, PELI1, PPP1R16A, CPEB2, ABAT, TNIK, MPP4, IFNA5, INTS5, AC023632.6, KCNIP4, AC114284.1, EEF1A1P26, PPP4R3A, YWHAE, INO80E, SDHAF2, PPIAP67, CDC42SE1, RERE, RNU1-70P,
KLHL9, USP30, MYH8, RNU4-92P, ALG9, HSP90AB7P, RUNDC3B, ENSG00000226557, LRRC69, MANCR, SAE1, MIR137HG, ENSG00000251334, DIAPH1, TPD52, IMPG2, LMLN, ENSG00000240774, CNOT8, SNORD98, LOC107984784, UTS2B, RNU2-22P, POU2F1, SNRPE,
XPR1, MTMR2, NCK1, TRAV29DV5, GULP1, AL161937.1, ANXA13, ENSG00000236514, MPND, ERBB4, ACP3, PLCXD2, ENSG00000223620, UBR3, AC018761.2, ENSG00000255347, CEP290, LY6S-AS1, ENSG00000237074, AL360169.1, FOXN3, POLR3G, BBX, ENSG00000205754, SDHAP2,
LINC00311, LINC03234, MIR1245A, ENSG00000269012, RAP2B, EBLN3P, FTH1P22, IRX4, MIR6515, IFT70B, ELFN1-AS1, LRBA-AS1, LUC7L2, NEIL1, MRPS18C, TEX47, SBNO1, TCF4, ADAMTS9, PRKACB, SPAG9, RNU6-1028P, ENSG00000235610, LOC100419668, ZFPM2,
ADAM17, MAT2A, DBR1, ALG14, ANKFN1, SNRPEP8, ENSG00000256725, ENSG00000255358, SPINT2, FUZ, ENSG00000213303, C19orf38, ENSG00000255270, LOC100419679, TSPAN19, ENSG00000245552, CEP85L, LINC02756, CMC4, PPP1CC, MIR1278, NPLOC4, HDAC9, MTCO1P7, FNTA,
ENSG00000260624, ENSG00000243495, PRKCI, HERC3, ENSG00000239112, ENSG00000254456, DCBLD2, AL354892.3, AL365258.1, IGHVIII-67-2, PSKH1, DMXL1, LRRC58, LCMT1, MMS22L, ENSG00000166272, LNPEP, HIRA, AC093484.4, ENSG00000254192, AL162258.2, ENSG00000273255, GRK5, ENSG00000230046, C2CD5,
ITGA4, SNRK, ENSG00000226840, CCDC59, Metazoa_SRP, ENSG00000204685, FERRY3, ENSG00000268790, ENSG00000228217, CLDN10, MPDU1-AS1, TNRC6A, VPS39, ENSG00000225742, CSRP1, ENSG00000272006, PSMC3P1, PIWIL2, SNORD42B, FRG2GP, POMGNT2, AC016550.1, ENSG00000237637, C1orf216, LOC105377672,
KCNQ5, VPS35L, ENSG00000262587, RNGTT, RPL34P32, RIDAP2, HPS1, LINC00533, BANK1, SAMD13, AL138749.1, ENSG00000250910, P2RY12, PPP1R21, AC010907.1, MMAB, LEPR, RNU6-341P, Telomerase-vert, XXYLT1, GPR151, ZNF304, RABEPK, ENGASE, ENSG00000225711,
ENSG00000251495, GIP, LINC02864, AL451127.1, DLG2, CRYZ, NFAT5, MEIOC, KIAA0319L, TRADD, GSR, LRRN3, ZC2HC1C, ENSG00000233806, TRBV6-4, ITFG2, ITGAEP1, ADD3-AS1, AATF, TIAL1, DZANK1, SNX27, NSG2, LINC01687, ENSG00000270859,
YJU2, MSS51, MTND4P13, AC113145.1, RPL38, TRAV8-3, SLC9D1, ENSG00000253618, EPHA7, AC108134.2, SUPT3H, MIR3945HG, RNU6-1258P, ANP32E, SPG11, CBX5, UCHL1-DT, PCYT1A, NUCB2, AC010163.1, MIR100HG, ESYT2, RTN1, ENSG00000228081, EFL1,
MNT, RNF43, ENSG00000229704, ENSG00000237141, FITM2, OR4H12P, RNA5SP89, LOC105375924, EDIL3, RNA5SP30, AC091133.1, MTMR1, ST18, PGM5P4-AS1, PEX19, NCALD, DDX23, ZNF510, SEPTIN11, ENSG00000279363, AC010425.1, PXYLP1, PPP2R3A, KYAT3, LRRC37A3,
WDR17, SNHG10, PHLDA1, MIR548AJ1, DSE, CYYR1-AS1, CNTN6, RIPPLY2, ENSG00000279137, AVIL, ENSG00000250853, ZNF331, ENSG00000279130, MIR1202, UVRAG, ZBTB11-AS1, GPRC5A, ENSG00000199719, MTSS1, AL445649.1, KRT7, LPAR6, DCAKD, RAD18, LYPLAL1,
ENSG00000257005, ENSG00000255188, SPTBN1, GSAP, AC073133.1, CHSY1, BPHL, SHC4, ENSG00000264057, ENSG00000254728, TASOR, SLC3A1, TRAM1L1, TUBG1, MIR3182, SDF2L1, GPR180, DLX2, ODF1, RNA5SP48, ENSG00000228340, KLF14, CHCHD3, GABRB3, RPL10P3,
AL355483.1, DIS3L-AS1, SLC31A2, ENSG00000268754, CCT3, WARS1, ZSWIM3, INTS6L-AS1, ENSG00000233695, ENSG00000271741, SKAP2, AIFM3, RSPH4A, MTUS1, DOCK5, NUP205, KRT9, ENSG00000241723, FAM163B, TOM1L2, KMT2E, AC100791.2, HMGB3P15, PES1, IFT80,
PRKAB1, OTOGL, MEA1, OR8I2, LOC100288590, NEMP2, FKRP, SLC47A1P1, EMG1-1, THRB, CPS1, BCLAF3, PCSK5, SMR3A, LINC01399, MIR4479, EYA2, LOC101929566, BAHCC1, NAA50P2, TRBVA, PRUNE2, TM9SF3, ENSG00000229276, AL135790.1,
ENSG00000259148, ENSG00000213277, NXPH1, TRAJ3, MB, ZGRF1, RDH10, TOGARAM1, WDR19, RNU6ATAC, OR2W3, RNU2-17P, ITGB3BP, SSBP2, PSIP1, JAG1, PIWIL1, NTMT1, AIMP1P1, OAT, ENSG00000225422, GET1, AC087501.1, ENSG00000282836, ENSG00000254124,
LOC101927687, AKAP17A, ENSG00000249332, LINC01260, ACSF3, AL035427.1, SHQ1, EIF3F, RAB30, CYB561, AL353150.1, LOC105371773, MT-TF, SNORD14E, NDUFS4, MRPL42P3, P3R3URF, ENSG00000259354, OR52N3P, OBI1-AS1, MIR4794, DHX30, LOC124904666, CCDC190, RARA,
CDC7, KLHL5, GNRHR, CHRM3, CLVS1, MTMR4, ALG8, MYO18B, AC018635.2, TEC, AC007347.1, MTND4LP11, LOC105375971, ENSG00000236617, DNAJC13, POC5, PCBP3, RNF149, TMEM207, MMACHC, ENSG00000125385, OSGEP, AL590302.1, RNU6-191P, OR4G4P,
GPER1, ENSG00000238224, LMO7, SYCE3, ABHD10, ENSG00000217862, LINC03012, CD163L1, TRAJ20, LOC124900198, TBX3, MRPS23, ZNF77, UBAC1, ENSG00000257680, KIAA1217, AC079352.1, R3HDM1, CLGN, ARHGAP26, AC004594.1, TIAL1P1, LOC105371296, RNF167, LOC105378073,
CSNK1A1P1, ACACB, RNA5SP28, ENSG00000181355, RPS14, CALB1, CD163, STXBP3, PUM3, ENSG00000245526, ENSG00000256582, MIR4510, RNFT2, ZNF536, VN1R6P, ENSG00000275613, RPL23AP66, LINC01273, LINC01484, ENSG00000213904, CLMN, PRRX1, ENSG00000275908, CDH6, MTND5P31,
HSPA2, OR4C10P, AC024614.2, ENSG00000254099, GSC, WASHC4, B2M, RPPH1-3P, ZC3H7B, EIF3H, LINC01252, RNA5SP470, MTREX, PRICKLE2-AS1, ZNF431, MIR3199-1, MAPKAP1, ACAD8, AC002310.2, SACM1L, EVA1A, ENSG00000250862, VN1R90P, ZNF175, U47924.2,
NIPAL3, CRYGS, LINC01847, A2M, COL4A2, DERL1, SLC6A2, ENSG00000276074, LINC02518, SLMAP, DDX54, NDUFB2, ENSG00000229251, VWC2L-IT1, KIF16B, TUSC3, ENSG00000205622, ENSG00000250654, MEGF10, AC087439.1, ATOSB, TRAPPC9, RNVU1-34, PPP1R16B, ENSG00000229766,
MTCO1P39, SDCCAG8, CCT6B, RPL21P135, LOC124901612, TMED1, RN7SKP270, KBTBD6-DT, ZNF763, NAV2, LRP6, AL034548.1, SKIL, GALNT13, BANP, LOC101928230, SDHC, PPIAP41, TXN2, ZNF66, MALSU1, LINC02762, G3BP2, ETNK1, RNU6-1284P,
SAR1B, ENSG00000228252, ENSG00000279856, RNU6-1169P, MAZ, MICAL2, INTS12, LINC01192, MIR4696, RNU6-1299P, ENSG00000283669, ENSG00000267452, DHRS2, FTO, ENSG00000229336, ENSG00000234663, GPM6A, ERC1, ELAC2, ZW10, ENSG00000280378, DPH5, CYCTP, NALCN, LINC01215,
LPP, DUSP26, ENSG00000179362, ZACN, AC243773.2, TBR1, AL008636.1, NME9, SLFN11, CUL3, CBX8, MANBA, FBXW7, LIAS, IFIT2, LOC100286962, SPAG7, NANS, BNC2, AC084262.1, GABRA1, UNCX, SNRPB2P1, TAAR8, AL035252.3,
VPS26B, AC034226.1, SMYD3, RFFL, CNIH1, TBC1D3P7, LOC124901075, LINC03014, FGGY, ENSG00000226191, ENSG00000232098, TERB2, ENSG00000275250, ARHGEF28, MINDY2, RNA5SP321, ZFHX4, MTCO1P47, GARS1, NFATC4, ENSG00000253667, RGSL1, ENSG00000228624, ENSG00000230673, AC020743.3,
VIM, CHRDL2, AL157762.1, MACROD2, AL117336.1, RFX3, RBMS3-AS3, LINC02593, UBE2D4, EML4, GRIK3, CYP20A1, C3orf49, ENSG00000278894, ENSG00000235128, LINS1, ATP6V1H, STX16-NPEPL1, ENSG00000215351, ENSG00000259687, CDH8, ENSG00000227615, AC018362.2, ENSG00000235266, IL15,
AP3M2, B9D1, SMAD7, LOC100420052, ENSG00000158169, ENSG00000196656, LINC01791, KTI12, ENSG00000236592, ASPM, BRINP2, SRPRB, VOPP1, AIG1, MFF, SNTG1, RUNDC1, AC078795.2, LINC01278, CIP2A, REEP6, MIR9-3HG, MAP1LC3B, SNHG15, NUDT19,
SLC25A30, TAF3, PAPOLA, CAMK4, ENSG00000228065, GUSBP5, STRN4, LOC100506444, ENSG00000256661, GCNT2, MESP2, RNU6-2, CPNE8, CLIP1, AK9, ERICH3, CFAP20DC-AS1, AF230666.1, ENSG00000223605, MIR5700, PHB2, TRMO, CHMP4B, RNA5SP223, TMEM59,
LOC124900434, DBH, SCML4, IFNA21, UBE2T, GPR107, SUV39H2, FOCAD-AS1, SLC4A7, AC145285.6, BLOC1S5, ABCA12, IL22, FGD6, SLC39A11, ENSG00000261002, DENRP4, DECR1, GIMAP5, WNT5A, ENSG00000279593, AC009478.1, TEX41, NARS2, RYK,
CAPRIN1, HAPSTR1, MIR199A1, RNF24, ENO3, CCDC169, IFNAR1, SPAST, NOB1, SMG1, BX284668.6, SMARCD3, ANAPC11, CALD1, RNU6-628P, LRRC8C, HIRIP3, BCAS2, AC023421.2, RHOBTB2, ABCA9-AS1, AC073964.1, AC090365.1, ENSG00000267360, TTC29,
RPS6KB1, RNU6-1012P, RGS22, FOXD3-AS1, SNRPGP18, CUEDC2, KAT6B, ENSG00000225039, AP000235.1, ENSG00000249924, TTC4, RPL26P12, MIR30A, CLNS1A, OTULIN, FKTN, ENSG00000268133, ELOC, LINC01327, SCD, CDCA3, SNORD114-18, CYP2G1P, LOC124902453, PSD3,
ANAPC7, VIRMA, AL009181.1, SPRYD3, AL645608.2, COL17A1, ENSG00000226522, MIR3170, C12orf76, LINC00426, SLCO4C1, ENSG00000245694, CCNL1, ENSG00000233359, LRIG1, ENSG00000221514, ENSG00000255819, COX7C, PPP1CB, NFIB, RNU6-1, TRAF3IP3, LOC105374593, CFAP43, DKK3,
TCP1, NXT1, WDR35, LZTS1, TRIP4, AC026787.1, ENSG00000215448, LRRC37A17P, LINC01585, SPATA6, ENSG00000256221, AC005154.3, RNU6-439P, F10, GGCTP1, LINC02112, ENSG00000281010, ZNF37A, NR2F2-AS1, ITGA3, POLR3A, STIP1, RNA5SP166, ENSG00000249400, ENSG00000263237,
ENSG00000224411, DHRS9, RN7SKP125, ENSG00000280277, HSPD1, UBA6, ENSG00000235386, RN7SL58P, HOXD9, SUGCT, COL12A1, ZBTB3, PANK3, HDIP1, ENSG00000223558, PACS1, AC087292.1, BICRA, HMGCS1, RPL21P122, NKILA, RNY4, MAP9, RPP30, H2BC18,
COX7A2L, AL139383.1, CDRT4, LINC01888, RNU6-425P, TTC39C, BRD3, PRKAG1, LOC101929305, ENSG00000279421, RNU6-632P, AL137003.2, GMFB, NPEPPS, MACROH2A2, TTYH3, ENSG00000257687, ENSG00000237953, AC092673.1, LINC02980, CHAF1A, CNRIP1, ENSG00000229357, JAM3, HNRNPC,
OXA1L-DT, ADRA1A, HYDIN, MPDZ, LOC100129367, FAM153CP, FERMT2, RD3, COPS5, LINC01153, RPL17P32, AL109930.1, ACTL6A, AC063923.2, ENSG00000224471, FAM3C, ENSG00000223928, FBRS, CSGALNACT1, COPS3P1, GGNBP2, EXOSC2, ZNF254, COPB2, CYBC1,
SPTBN4, SLC19A4P, AGA, ENSG00000236476, AP006587.1, UBN2, TRBV23OR9-2, OXA1L, MCRS1, CFAP69, TNFRSF19, CPE, NEK2-DT, ENSG00000255059, ENSG00000270997, URI1, PNLIPRP3, ENSG00000271264, LOC124901037, SPRYD4, MIR4466, MIR206, NTHL1, ENSG00000259238, FAM161A,
SULT2B1, SLC16A1, ENSG00000229421, NR2C2, BTN3A2, LRMDA, SMG6, RBMS3-AS2, OTUD3, TTC19, MTND4P1, GIRGL, NET1, UCHL1, UBE2A, ENSG00000277670, LINC01111, AC009133.4, KCNB1, FN1, ZNF225, CAMTA2, GPR137C, NR3C2, MIR3928,
RPL17P33, ENSG00000239926, SLC38A6, COQ5, RPS27AP2, LOC100422013, ENSG00000227227, ENSG00000231547, UQCRFS1, TBL1X, OSBPL9, AC012501.2, IDS, ENSG00000235818, ANKS1A, SLC60A2, AL450423.1, ENSG00000215871, MIR199A2, ANO6, AC109439.2, LOC124903387, SLC4A8, DKK2, ENSG00000233405,
ENSG00000223984, ATL2, AC079414.3, POLN, INTU, MEIOB, LINC01040, PLCXD1, FANCM, NGDN, GALM, CCNI, ENSG00000267751, ENSG00000236527, EXOSC8, CLEC1B, GAP43, AC073896.4, UGGT2, AC108516.1, GATA2, FAF1, ENSG00000199218, ENSG00000255265, AC113398.2,
RPL5P11, ZNF296, POLR3E, FIBIN, EEF2, FANCD2, C6orf120, SNORD13, LAMA3, KCNK1, GON4L, TBL1XR1, RPL23AP85, SRSF11, AC084116.2, ENSG00000232696, PLAG1, AGGF1P4, RFTN1, LOC124900179, ENSG00000249057, CTIF, ABHD18, POPDC2, SNORD114-24
